# TG(22:5(4Z,7Z,10Z,13Z,16Z)/o-18:0/22:5(7Z,10Z,13Z,16Z,19Z))

Organism: Homo sapiens
Source: Harmonizome dataset HMDB Metabolites of Enzymes
Set type: metabolite
Association: protein-metabolite associations by manual literature curation
Measurement: association by literature curation

Genes (34):
APOA1, APOA4, APOA5, APOB, APOC3, APOE, CD36, CEL, CES1, CETP, CPT1A, CPT1B, CPT2, DGAT1, DGAT2, LIPA, LIPC, LIPE, LIPF, LIPG, LPL, MGLL, MOGAT1, MOGAT2, MOGAT3,
MTTP, P4HB, PLB1, PNLIP, PNLIPRP1, PNLIPRP2, PNPLA3, PNPLA4, SLC27A1

Link: http://www.hmdb.ca/metabolites/HMDB55146
